Organism: Bos taurus
Source: Gene Ontology annotations
Aspect: biological process
Evidence codes: IEA electronic annotation

Genes annotated directly (3):
- SPAG5 (sperm associated antigen 5): involved in, IEA
- DYNC1H1 (dynein cytoplasmic 1 heavy chain 1): involved in, IEA
- MAD1L1 (mitotic arrest deficient 1 like 1): involved in, IEA

Further genes annotated to more specific terms (4):
- AURKB (aurora kinase B)
- KAT2B (lysine acetyltransferase 2B)
- KAT5 (lysine acetyltransferase 5)
- CDK1 (cyclin dependent kinase 1)

GO term: regulation of metaphase plate congression
Any process that modulates the rate, frequency, or extent of metaphase plate congression, the alignment of chromosomes at the metaphase plate, a plane halfway between the poles of the spindle.
Identifier: GO:0090235
Synonyms: regulation of chromosome congression
Parent terms: is a regulation of localization
Regulates: regulates metaphase chromosome alignment
Child terms with annotated genes: regulation of attachment of mitotic spindle microtubules to kinetochore (4)
